# nuclear export (GO:0051168)

Organism: Caenorhabditis elegans
Source: WormEnrichr library Coexpression Predicted GO Biological Process 2018
Set type: genes predicted for the term from their co-expression with genes already linked to it

Genes (193):
cyk-4, sep-1, hcp-2, wrn-1, rod-1, F26F2.7, apc-17, gon-4, sel-5, sinh-1, ctf-4, scc-2, met-2, top-2, icp-1, elli-1, taf-6.2, K12D12.5, prg-1, rcor-1, mex-1, ntl-2.2, C17G10.1, rpn-1, gpa-16,
hcf-1, meg-1, hat-1, rga-3, ect-2, lem-3, npp-8, klp-19, gld-4, mut-7, mrp-7, czw-1, mel-28, uba-2, cdc-48.2, gpd-4, nos-1, npp-5, samp-1, puf-3, sin-3, ifet-1, gld-3, scc-3, imb-3,
imb-2, act-2, smc-4, htp-3, lex-1, exos-4.2, snpc-1.2, msh-6, gpd-1, psme-4, gfat-2, mex-5, spd-5, uba-1, kin-4, athp-2, wago-4, ubq-1, tim-1, let-99, T16G12.6, mre-11, gld-1, sun-1, pig-1,
smgl-2, daf-18, hcp-1, ulp-2, wee-1.3, meg-4, cdt-2, rpn-2, ari-1.4, pole-1, scc-1, zwl-1, sftb-1, pold-1, cyp-31A2, ints-1, cku-70, cpb-3, npp-7, efl-1, prp-19, zen-4, nasp-2, ergo-1, rict-1,
mes-4, usp28, dna-2, xpo-1, ima-2, egl-45, npp-14, xpd-1, nmy-2, zyg-9, glp-1, par-4, crml-1, arid-1, ulp-1, Y57A10A.31, xpf-1, hira-1, mcm-7, spt-16, npp-9, cept-2, ZK524.4, sup-17, tbcd-1,
let-711, fcho-1, rnp-8, ima-1, sqv-5, mcm-10, aptf-3, ced-3, hcp-4, set-9, npp-10, cdk-2, rpn-5, cpg-1, ufd-3, drsh-1, cmtr-1, gla-3, usip-1, ife-3, him-1, ran-2, acly-2, tpp-2, mcm-4,
aspm-1, cye-1, cgh-1, tbc-2, pgap-1, hsr-9, npp-21, orc-1, npp-6, rme-2, clk-2, F25G6.9, ama-1, drp-1, math-33, ani-1, plk-2, npp-15, cdc-48.1, him-17, luc-7L3, hrde-1, exo-3, efa-6, lin-36,
ubr-5, puf-5, tba-2, zyg-12, rnr-1, emb-5, prp-8, ints-2, msh-2, mus-101, cdc-25.1, puf-8, isw-1, par-3, F52B5.2, mrp-4, npp-3, plk-1
